microRNA set: LYNX1
Species: Homo sapiens
Database: miEAA, NPInter mature

microRNAs (2):
hsa-miR-744-3p, hsa-miR-892a
